abnormal lipid homeostasis
Mus musculus, Mouse Genome Informatics, Mammalian Phenotype annotations of single-gene genotypes

anomaly in the processes involved in the maintenance of an internal equilibrium of lipids in the fluids and tissues

Identifier: MP:0002118
Synonyms: metabolism: abnormal lipid homeostasis
Parent terms: is a abnormal homeostasis
Child terms with annotated genes: abnormal lipid level (1589); decreased susceptibility to hyperlipidemia (3); abnormal circulating ketone body level (52); xanthoma (2); abnormal cholesterol homeostasis (974); abnormal intestinal lipid absorption (31); abnormal bile salt homeostasis (47); abnormal lipid transport (11)
Further genes annotated only to more specific terms: 1544

Genes whose perturbation gives this phenotype (149):
- a (nonagouti): A<y>/a PMID:5468422
- Abca1 (ATP-binding cassette, sub-family A member 1): Abca1<tm1Jdm>/Abca1<tm1Jdm> PMID:10760292; Abca1<tm1Jdm>/Abca1<+> PMID:10760292
- Abca12 (ATP-binding cassette, sub-family A member 12): Abca12<tm1Lex>/Abca12<tm1Lex> PMID:18957418; Abca12<el12>/Abca12<el12> PMID:18802465; Abca12<el12>/Abca12<+> PMID:18802465
- Abca3 (ATP-binding cassette, sub-family A member 3): Abca3<tm1Frm>/Abca3<tm1Frm> PMID:17142808
- Abcb4 (ATP-binding cassette, sub-family B member 4): Abcb4<tm1Bor>/Abcb4<tm1Bor> PMID:11368757
- Abcd1 (ATP-binding cassette, sub-family D member 1): Abcd1<tm1Kan>/Abcd1<tm1Kan> PMID:9418970; Abcd1<tm1Kan>/Y PMID:9418970; Abcd1<tm1Kds>/Abcd1<tm1Kds> PMID:9256488; 3 more
- Abcg5 (ATP binding cassette subfamily G member 5): Abcg5<tm1Plo>/Abcg5<tm1Plo> PMID:16614371
- Abhd4 (abhydrolase domain containing 4): Abhd4<tm1Crv>/Abhd4<tm1Crv> PMID:25853435
- Abhd5 (abhydrolase domain containing 5): Abhd5<tm1.1Rze>/Abhd5<tm1.1Rze> PMID:20023287
- Acacb (acetyl-Coenzyme A carboxylase beta): Acacb<tm1Sjw>/Acacb<tm1Sjw> PMID:11283375; Acacb<tm1.1Dejs>/Acacb<tm1.1Dejs> PMID:20074529
- Acadl (acyl-Coenzyme A dehydrogenase, long-chain): Acadl<tm1Uab>/Acadl<tm1Uab> PMID:11590124
- Acadvl (acyl-Coenzyme A dehydrogenase, very long chain): Acadvl<tm1Uab>/Acadvl<tm1Uab> PMID:11590124
- Acbd5 (acyl-Coenzyme A binding domain containing 5): Acbd5<tm1a(EUCOMM)Wtsi>/Acbd5<tm1a(EUCOMM)Wtsi> PMID:33244184
- Adipoq (adiponectin, C1Q and collagen domain containing): Adipoq<tm1Chan>/Adipoq<tm1Chan> PMID:18463233
- Adipor1 (adiponectin receptor 1): Adipor1<tm1Dgen>/Adipor1<tm1Dgen> PMID:17327425
- Adipor2 (adiponectin receptor 2): Adipor2<tm1Dgen>/Adipor2<tm1Dgen> PMID:17327425
- Agpat2 (1-acylglycerol-3-phosphate O-acyltransferase 2): Agpat2<tm1Garg>/Agpat2<tm1Garg> PMID:19187773
- Agtr2 (angiotensin II receptor, type 2): Agtr2<tm1Tin>/Y PMID:15793237
- Aida (axin interactor, dorsalization associated): Aida<tm1.1Scli>/Aida<tm1.1Scli> PMID:29617643
- Aldh16a1 (aldehyde dehydrogenase 16 family, member A1): Aldh16a1<tm1a(EUCOMM)Wtsi>/Aldh16a1<tm1a(EUCOMM)Wtsi> PMID:28254523
- Angptl4 (angiopoietin-like 4): Angptl4<Gt(OST352973)Lex>/Angptl4<Gt(OST352973)Lex> PMID:17609370
- Angptl6 (angiopoietin-like 6): Angptl6<tm1Yo>/Angptl6<tm1Yo> PMID:15778720
- Apoa4 (apolipoprotein A-IV): Apoa4<tm1Bres>/Apoa4<tm1Bres> PMID:9323588
- Apobec1 (apolipoprotein B mRNA editing enzyme, catalytic polypeptide 1): Apobec1<tm1Ddsn>/Apobec1<tm1Ddsn> PMID:12816761; Apobec1<tm1Rub>/Apobec1<tm1Rub> PMID:8692961
- Apoc3 (apolipoprotein C-III): Apoc3<tm1Unc>/Apoc3<tm1Unc> PMID:8089130
- Apod (apolipoprotein D): Apod<tm1Dsan>/Apod<tm1Dsan> PMID:18419796
- Apoe (apolipoprotein E): Apoe<tm1Lmh>/Apoe<tm1Lmh> PMID:7840811; Apoe<tm1Lmh>/Apoe<+> PMID:7840811; Apoe<tm2(APOE*3)Mae>/Apoe<tm2(APOE*3)Mae> PMID:9218423; 2 more
- Arrdc3 (arrestin domain containing 3): Arrdc3<Gt(CSE151)Byg>/Arrdc3<Gt(CSE151)Byg> PMID:21982743
- Arsa (arylsulfatase A): Arsa<tm1Gie>/Arsa<tm1Gie> PMID:8962139
- Asah1 (N-acylsphingosine amidohydrolase 1): Asah1<tm1Esc>/Asah1<+> PMID:11829492
- Atg101 (autophagy related 101): Atg101<em1Nmz>/Atg101<em1Nmz> PMID:33296658
- Atg4b (autophagy related 4B, cysteine peptidase): Atg4b<Gt(A029E06)Wrst>/Atg4b<Gt(A029E06)Wrst> PMID:20577052
- Bcat2 (branched chain aminotransferase 2, mitochondrial): Bcat2<tm1.2Clyn>/Bcat2<tm1.2Clyn> PMID:17767905
- Bmal1 (basic helix-loop-helix ARNT like 1): Bmal1<tm1Bra>/Bmal1<tm1Bra> PMID:15523558
- Bscl2 (BSCL2 lipid droplet biogenesis associated, seipin): Bscl2<tm1.1Lchan>/Bscl2<tm1.1Lchan> PMID:22269949; Bscl2<tm1Geno>/Bscl2<tm1Geno> PMID:23680914
- C1qtnf1 (C1q and tumor necrosis factor related protein 1): C1qtnf1<tm1Lex>/C1qtnf1<tm1Lex> PMID:27555298
- C3 (complement component 3): C3<tm1Hrc>/C3<tm1Hrc> PMID:10593909
- Cav1 (caveolin 1, caveolae protein): Cav1<tm1Mls>/Cav1<tm1Mls> PMID:11739396
- Cbl (Cbl proto-oncogene): Cbl<tm1Ddlb>/Cbl<tm1Ddlb> PMID:15520865
- Ccr2 (C-C motif chemokine receptor 2): Ccr2<tm1Ifc>/Ccr2<tm1Ifc> PMID:12504109
- Cd36 (CD36 molecule): Cd36<tm1Mfe>/Cd36<tm1Mfe> PMID:10383407
- Cebpa (CCAAT/enhancer binding protein alpha): Cebpa<tm1Gjd>/Cebpa<tm1Gjd> PMID:7652557; Cebpa<tm1Kgx>/Cebpa<tm1Kgx> PMID:15130516
- Cebpb (CCAAT/enhancer binding protein beta): Cebpb<tm1Vpo>/Cebpb<tm1Vpo> PMID:10747954
- Cers1 (ceramide synthase 1): Cers1<fln>/Cers1<fln> PMID:21625621; Cers1<tm1.1Kwi>/Cers1<tm1.1Kwi> PMID:23074226
- Cers2 (ceramide synthase 2): Cers2<Gt(S16-4B1)Sor>/Cers2<Gt(S16-4B1)Sor> PMID:19801672
- Cers6 (ceramide synthase 6): Cers6<tm1.1Kwi>/Cers6<tm1.1Kwi> PMID:23760501
- Cert1 (ceramide transporter 1): Cert1<Gt(RRF047)Byg>/Cert1<Gt(RRF047)Byg> PMID:19139267
- Ces1g (carboxylesterase 1G): Ces1g<tm1Reli>/Ces1g<tm1Reli> PMID:22806626
- Cidea (cell death-inducing DNA fragmentation factor, alpha subunit-like effector A): Cidea<tm1Pli>/Cidea<tm1Pli> PMID:12910269
- Clock (clock circadian regulator): Clock<m1Jt>/Clock<m1Jt> PMID:15523558
- Cp (ceruloplasmin): Cp<tm1Yos>/Cp<tm1Yos> PMID:18804145; Cp<tm1Samd>/Cp<tm1Samd> PMID:12151537
- Cyp19a1 (cytochrome P450, family 19, subfamily a, polypeptide 1): Cyp19a1<tm1Toda>/Cyp19a1<tm1Toda> PMID:10862797
- Cyp4a14 (cytochrome P450, family 4, subfamily a, polypeptide 14): Cyp4a14<tm1Jhc>/Cyp4a14<tm1Jhc> PMID:11320253
- Cyp7a1 (cytochrome P450, family 7, subfamily a, polypeptide 1): Cyp7a1<tm1Rus>/Cyp7a1<tm1Rus> PMID:8663430
- Cyp8b1 (cytochrome P450, family 8, subfamily b, polypeptide 1): Cyp8b1<tm1Rus>/Cyp8b1<tm1Rus> PMID:12393855
- Dnajc15 (DnaJ heat shock protein family (Hsp40) member C15): Dnajc15<Gt(RRN226)Byg>/Dnajc15<Gt(RRN226)Byg> PMID:23530063
- Ehhadh (enoyl-Coenzyme A, hydratase/3-hydroxyacyl Coenzyme A dehydrogenase): Ehhadh<tm1Jkr>/Ehhadh<tm1Jkr> PMID:11939592
- Elovl6 (ELOVL fatty acid elongase 6): Elovl6<Gt(OST222498)Lex>/Elovl6<Gt(OST222498)Lex> PMID:17906635
- Esrra (estrogen related receptor, alpha): Esrra<tm1Vgi>/Esrra<tm1Vgi> PMID:14585956
- Fabp1 (fatty acid binding protein 1, liver): Fabp1<tm1Ddsn>/Fabp1<tm1Ddsn> PMID:14534295
- Fabp3 (fatty acid binding protein 3, muscle and heart): Fabp3<tm1Bin>/Fabp3<tm1Bin> PMID:10224224; Fabp3<Gt(XE705)Byg>/Fabp3<Gt(XE705)Byg> PMID:21044951
- Fgf21 (fibroblast growth factor 21): Fgf21<tm1Emf>/Fgf21<tm1Emf> PMID:19819944
- Foxa3 (forkhead box A3): Foxa3<tm1Khk>/Foxa3<tm1Khk> PMID:25225406
- Foxo1 (forkhead box O1): Foxo1<tm2.1Dac>/Foxo1<tm2.1Dac> PMID:22055502
- G6pc1 (glucose-6-phosphatase catalytic subunit 1): G6pc1<tm1Jyc>/G6pc1<tm1Jyc> PMID:8640227
- Gnpat (glyceronephosphate O-acyltransferase): Gnpat<tm1Just>/Gnpat<tm1Just> PMID:12874108
- Gpam (glycerol-3-phosphate acyltransferase, mitochondrial): Gpam<tm1Rcol>/Gpam<tm1Rcol> PMID:12417724
- Hadh (hydroxyacyl-Coenzyme A dehydrogenase): Hadh<Gt(RRM279)Byg>/Hadh<Gt(RRM279)Byg> PMID:21990309
- Hadhb (hydroxyacyl-CoA dehydrogenase trifunctional multienzyme complex subunit beta): Hadhb<m1Ytc>/Hadhb<m1Ytc> PMID:17116638
- Hcar2 (hydroxycarboxylic acid receptor 2): Hcar2<tm1Soff>/Hcar2<tm1Soff> PMID:12563315
- Hexb (hexosaminidase B): Hexb<lysd>/Hexb<lysd> PMID:31547903
- Hnf4a (hepatic nuclear factor 4, alpha): Hnf4a<tm2.1Mwei>/Hnf4a<tm2.1Mwei> PMID:16498401
- Hsd11b1 (hydroxysteroid 11-beta dehydrogenase 1): Hsd11b1<tm1Yko>/Hsd11b1<tm1Yko> PMID:11546766
- Hsd17b4 (hydroxysteroid (17-beta) dehydrogenase 4): Hsd17b4<tm1Baes>/Hsd17b4<tm1Baes> PMID:11939592
- Hsd17b7 (hydroxysteroid (17-beta) dehydrogenase 7): Hsd17b7<tm1Mpo>/Hsd17b7<tm1Mpo> PMID:20185768
- Inppl1 (inositol polyphosphate phosphatase-like 1): Inppl1<tm1Glas>/Inppl1<tm1Glas> PMID:15654325
- Irs2 (insulin receptor substrate 2): Irs2<tm1Mfw>/Irs2<tm1Mfw> PMID:15685168
- Lcat (lecithin cholesterol acyltransferase): Lcat<tm1Hgc>/Lcat<tm1Hgc> PMID:9188474; Lcat<tm1Hgc>/Lcat<tm1Hgc> PMID:11893779
- Lclat1 (lysocardiolipin acyltransferase 1): Lclat1<tm1Yugs>/Lclat1<tm1Yugs> PMID:20674860; Lclat1<tm1Arai>/Lclat1<tm1Arai> PMID:22172515
- Ldlr (low density lipoprotein receptor): Ldlr<tm1Her>/Ldlr<tm1Her> PMID:11893779
- Lipe (lipase E, hormone sensitive type): Lipe<tm1Land>/Lipe<tm1Land> PMID:16199803
- Lpin1 (lipin 1): Lpin1<fld>/Lpin1<fld> PMID:2050689
- Lpl (lipoprotein lipase): Lpl<tm1Bres>/Lpl<tm1Bres> PMID:8675619; Lpl<tm1Bres>/Lpl<+> PMID:8675619; Lpl<tm1Sem>/Lpl<+> PMID:7759497
- Lrp6 (low density lipoprotein receptor-related protein 6): Lrp6<Gt(LST067)Byg>/Lrp6<+> PMID:18948618; Lrp6<tm1Arma>/Lrp6<tm1Arma> PMID:24506864
- Maf1 (MAF1 homolog, negative regulator of RNA polymerase III): Maf1<tm1.1Lnh>/Maf1<tm1.1Lnh> PMID:25934505
- Mboat7 (membrane bound O-acyltransferase domain containing 7): Mboat7<tm1a(KOMP)Wtsi>/Mboat7<tm1a(KOMP)Wtsi> PMID:23472195
- Mexis (macrophage expressed LXRa(NR1H3)-dependent amplifier of Abca1 transcription lncRNA): Mexis<tm1.1Pton>/Mexis<tm1.1Pton> PMID:29431742
- Mfsd2a (MFSD2 lysolipid transporter A, lysophospholipid): Mfsd2a<tm1Dls>/Mfsd2a<tm1Dls> PMID:27008858
- Mgll (monoglyceride lipase): Mgll<tm1.1Rzim>/Mgll<tm1.1Rzim> PMID:21454566
- Mlxipl (MLX interacting protein-like): Mlxipl<tm1Kuy>/Mlxipl<tm1Kuy> PMID:15118080
- Mthfr (methylenetetrahydrofolate reductase): Mthfr<tm1Rzn>/Mthfr<tm1Rzn> PMID:11181567; Mthfr<tm1Rzn>/Mthfr<+> PMID:11181567
- Mttp (microsomal triglyceride transfer protein): Mttp<tm1Sgy>/Mttp<tm1Sgy> PMID:9671739; Mttp<tm1Sgy>/Mttp<+> PMID:9671739
- Napepld (N-acyl phosphatidylethanolamine phospholipase D): Napepld<tm1.2Ueda>/Napepld<tm1.2Ueda> PMID:21801852
- Ncoa6 (nuclear receptor coactivator 6): Ncoa6<tm2Jxu>/Ncoa6<tm2Jxu> PMID:17908797
- Nfe2l2 (nuclear factor, erythroid derived 2, like 2): Nfe2l2<tm1Ywk>/Nfe2l2<tm1Ywk> PMID:20692336
- Nmu (neuromedin U): Nmu<tm1Mko>/Nmu<tm1Mko> PMID:15448684
- Npbwr1 (neuropeptides B/W receptor 1): Npbwr1<tm1Rck>/Npbwr1<tm1Rck> PMID:12925742
- Npc1 (NPC intracellular cholesterol transporter 1): Npc1<m1N>/Npc1<m1N> PMID:15071184; Npc1<m1N>/Npc1<m1N> PMID:26019327; Npc1<tm1.1Dso>/Npc1<tm1.1Dso> PMID:26019327
- Npc1l1 (NPC1 like intracellular cholesterol transporter 1): Npc1l1<tm1Yaio>/Npc1l1<tm1Yaio> PMID:15671032
- Npc2 (NPC intracellular cholesterol transporter 2): Npc2<tm1Plob>/Npc2<tm1Plob> PMID:15071184
- Nr0b1 (nuclear receptor subfamily 0, group B, member 1): Nr0b1<tm1.1Lja>/Y PMID:11564714
- Nr0b2 (nuclear receptor subfamily 0, group B, member 2): Nr0b2<tm1Rus>/Nr0b2<tm1Rus> PMID:12062084
- Nr1h2 (nuclear receptor subfamily 1, group H, member 2): Nr1h2<tm1.1Nph>/Nr1h2<tm1.1Nph> PMID:19996385
- Nr1h3 (nuclear receptor subfamily 1, group H, member 3): Nr1h3<tm1Dgen>/Nr1h3<tm1Dgen> PMID:16614371
- Nr2c2 (nuclear receptor subfamily 2, group C, member 2): Nr2c2<tm1Amj>/Nr2c2<tm1Amj> PMID:20864514
- Nxnl1 (nucleoredoxin-like 1): Nxnl1<tm1.2Tlev>/Nxnl1<tm1.2Tlev> PMID:20139892
- Oca2 (oculocutaneous albinism II): Oca2<p-30PUb>/Oca2<p-x> PMID:15051828
- oed (edematous): oed/oed PMID:173621
- Pctp (phosphatidylcholine transfer protein): Pctp<R120H>/Pctp<+> PMID:17046758
- Pcyt2 (phosphate cytidylyltransferase 2, ethanolamine): Pcyt2<tm1Mbak>/Pcyt2<+> PMID:17325045
- Pik3r1 (phosphoinositide-3-kinase regulatory subunit 1): Pik3r1<tm1Khn>/Pik3r1<tm1Khn> PMID:14673165
- Pla2g2d (phospholipase A2, group IID): Pla2g2d<tm1.1Mhg>/Pla2g2d<tm1.1Mhg> PMID:23690440
- Plin3 (perilipin 3): Plin3<tm1.1Jbki>/Plin3<tm1.1Jbki> PMID:29440067
- Plscr3 (phospholipid scramblase 3): Plscr3<tm1Sims>/Plscr3<tm1Sims> PMID:15328404
- Pmp2 (peripheral myelin protein 2): Pmp2<tm1.1(KOMP)Vlcg>/Pmp2<tm1.1(KOMP)Vlcg> PMID:24849898
- Pnpla2 (patatin-like phospholipase domain containing 2): Pnpla2<tm1Rze>/Pnpla2<tm1Rze> PMID:16675698; Pnpla2<tm1Rze>/Pnpla2<tm1Rze> PMID:20023287
- Pparg (peroxisome proliferator activated receptor gamma): Pparg<tm1Avp>/Pparg<+> PMID:17003330
- Ppargc1a (peroxisome proliferative activated receptor, gamma, coactivator 1 alpha): Ppargc1a<tm1Brsp>/Ppargc1a<tm1Brsp> PMID:15454086
- Prkab2 (protein kinase, AMP-activated, beta 2 non-catalytic subunit): Prkab2<tm1.1Grst>/Prkab2<tm1.1Grst> PMID:20855892
- Psap (prosaposin): Psap<tm1Suz>/Psap<tm1Suz> PMID:8776585; Psap<tm4.1Ggb>/Psap<tm4.1Ggb> PMID:23446636
- Ptgs2 (prostaglandin-endoperoxide synthase 2): Ptgs2<tm1Unc>/Ptgs2<tm1Unc> PMID:17202128
- Rora (RAR-related orphan receptor alpha): Rora<sg>/Rora<sg> PMID:9851961
- Scarb1 (scavenger receptor class B, member 1): Scarb1<tm1Dhu>/Scarb1<tm1Dhu> PMID:9539787; Scarb1<tm1Kri>/Scarb1<tm1Kri> PMID:9356497; Scarb1<tm1Kri>/Scarb1<+> PMID:9356497
- Sertad2 (SERTA domain containing 2): Sertad2<Gt(OST98734)Lex>/Sertad2<Gt(OST98734)Lex> PMID:23291629
- Sftpb (surfactant associated protein B): Sftpb<tm1Jaw>/Sftpb<tm1Jaw> PMID:7644495
- Sftpd (surfactant associated protein D): Sftpd<tm1Jhf>/Sftpd<tm1Jhf> PMID:9774472
- Sgpl1 (sphingosine phosphate lyase 1): Sgpl1<tm1.2Npa>/Sgpl1<tm1.2Npa> PMID:23544080
- Sik3 (SIK family kinase 3): Sik3<tm1Htake>/Sik3<tm1Htake> PMID:22662228
- Sirt3 (sirtuin 3): Sirt3<tm1.1Fwa>/Sirt3<tm1.1Fwa> PMID:21856199
- Sirt7 (sirtuin 7): Sirt7<tm1Fwa>/Sirt7<tm1Fwa> PMID:24210820
- Slc10a2 (solute carrier family 10, member 2): Slc10a2<tm1Pda>/Slc10a2<tm1Pda> PMID:12819193
- Slc27a5 (solute carrier family 27 (fatty acid transporter), member 5): Slc27a5<tm1Asta>/Slc27a5<tm1Asta> PMID:16618416
- Slc2a2 (solute carrier family 2 (facilitated glucose transporter), member 2): Slc2a2<tm1Thor>/Slc2a2<tm1Thor> PMID:9354799
- Slc37a4 (solute carrier family 37 (glucose-6-phosphate transporter), member 4): Slc37a4<tm1Jyc>/Slc37a4<tm1Jyc> PMID:12925567
- Slc52a3 (solute carrier protein family 52, member 3): Slc52a3<tm2a(KOMP)Wtsi>/Slc52a3<tm2a(KOMP)Wtsi> PMID:27272163
- Smpd1 (sphingomyelin phosphodiesterase 1, acid lysosomal): Smpd1<tm1Esc>/Smpd1<tm1Esc> PMID:7670466; Smpd1<tm1Wst>/Smpd1<tm1Wst> PMID:7600574
- Soat1 (sterol O-acyltransferase 1): Soat1<tm1Ishi>/Soat1<tm1Ishi> PMID:10777503
- Sod2 (superoxide dismutase 2, mitochondrial): Sod2<tm1Leb>/Sod2<tm1Leb> PMID:8790408
- Sptssb (serine palmitoyltransferase, small subunit B): Sptssb<Tvrm122>/Sptssb<Tvrm122> PMID:26438849
- St3gal5 (ST3 beta-galactoside alpha-2,3-sialyltransferase 5): St3gal5<tm1Rlp>/St3gal5<tm1Rlp> PMID:12629211
- Stk11 (serine/threonine kinase 11): Stk11<tm1.1Arte>/Stk11<tm1.1Arte> PMID:24295069
- Thrsp (thyroid hormone responsive): Thrsp<tm1Cnm>/Thrsp<tm1Cnm> PMID:15890771
- Tnf (tumor necrosis factor): Tnf<tm1Gkl>/Tnf<tm1Gkl> PMID:9287059
- Tnfsf4 (tumor necrosis factor (ligand) superfamily, member 4): Tnfsf4<Ath1-C57BL/6J>/? PMID:3473481
- Ttpa (tocopherol (alpha) transfer protein): Ttpa<tm1Hsz>/Ttpa<tm1Hsz> PMID:11752462
- Txnip (thioredoxin interacting protein): Txnip<tm1Jjy>/Txnip<tm1Jjy> PMID:16254043; Txnip<Hyplip1>/Txnip<Hyplip1> PMID:15173414
- Ucp1 (uncoupling protein 1 (mitochondrial, proton carrier)): Ucp1<tm1Kz>/Ucp1<tm1Kz> PMID:12569166
- Xdh (xanthine dehydrogenase): Xdh<tm1Fink>/Xdh<tm1Fink> PMID:19667249
- Zdhhc4 (zinc finger, DHHC domain containing 4): Zdhhc4<em1Smoc>/Zdhhc4<em1Smoc> PMID:30605677
